# MP_ABNORMAL_AORTA_BULB_MORPHOLOGY

Organism: Mus musculus
Source: MSigDB 2026.2.Mm, Mammalian Phenotype Ontology

any structural anomaly of the portion of the left ventricular outflow tract delineated by the sinotubular ridge superiorly and the bases of the valve leaflets inferiorly; it comprises the aortic sinuses, the aortic valve leaflets, the commissures, and the interleaflet triangles

Members (10):
Tgfbr1, Adamtsl2, Gata5, Tgfbr2, Fbn1, Efemp2, Tnf, Lox, Thsd4, Tgfb2

Exact source: MP:0011572
